Organism: Rattus norvegicus
Source: miEAA, GO Annotations indirect mature

microRNAs (5):
rno-let-7d-5p rno-miR-214-3p rno-miR-223-3p rno-miR-494-3p rno-miR-7a-5p

microRNA set: response to pyrethroid (GO:0046684)
